GO term: positive regulation of tRNA methylation
Species: Saccharomyces cerevisiae S288C
Database: Gene Ontology annotations
Description: Any process that activates or increases the frequency, rate or extent of tRNA methylation.
Identifier: GO:0110004
Parent terms: is a regulation of tRNA methylation; is a positive regulation of tRNA processing
Regulates: positively regulates tRNA methylation
Aspect: biological process
Evidence codes: IDA direct assay

Genes annotated directly (1):
- SES1 (serine--tRNA ligase SES1): acts upstream of or within, IDA (has input ABP140) PMID:28003514
